Organism: Homo sapiens
Source: Gene Ontology annotations
Aspect: cellular component
Evidence codes: IDA direct assay; IEA electronic annotation; IMP mutant phenotype

Genes annotated directly (5):
- ACTB (actin beta): is active in, IDA (part of glutamatergic synapse; part of hippocampal formation) PMID:18341992; IMP (part of glutamatergic synapse; part of hippocampal formation) PMID:18341992
- ACTN4 (actinin alpha 4): is active in, IDA (part of hippocampal formation) PMID:30123108; IMP (part of hippocampal formation) PMID:30123108
- KPTN (kaptin, actin binding protein): located in, IDA PMID:24239382
- MYH10 (myosin heavy chain 10): is active in, IDA (part of hippocampal formation) PMID:30123108; IMP (part of hippocampal formation) PMID:30123108
- MYO9B (myosin IXB): is active in, IDA (part of hippocampal formation) PMID:30123108; IMP (part of hippocampal formation) PMID:30123108

Genes annotated directly: is active in, IEA (7):
CTTNBP2 ITPKA FAM107A ITSN1 ACTN2 CTTN MYO6

GO term: postsynaptic actin cytoskeleton
The actin cytoskeleton that is part of a postsynapse.
Identifier: GO:0098871
Parent terms: is a actin cytoskeleton; is a postsynaptic cytoskeleton
